Gene set: Nuclear transcriptional repressor complex
Species: Homo sapiens
Database: Enrichr library Jensen COMPARTMENTS
Set type: proteins located in a subcellular compartment
Resource: http://compartments.jensenlab.org/

Genes (26):
DDX20, MTA2, RBBP4, SALL2, BAHCC1, TBX15, GATAD2B, CHD3, MBD3, SUV39H1, SMARCA5, HDAC2, PASD1, BAZ2A, CSNK2A1, ETV3, SIRT2, RRP8, SIRT1, CHD5, CHD4, RBBP7, TNRC18, HDAC1, LIN52,
BAHD1
